Organism: Homo sapiens
Source: miEAA, miRPathDB GO Biological process mature

microRNAs (1):
hsa-miR-4787-5p

microRNA set: bradykinin catabolic process
